Organism: Homo sapiens
Source: KEA3, BioGRID 2021 library
Content: binding partners from BioGRID

Interacting proteins (17):
- H2AC20 (H2A clustered histone 20)
- FKBP5 (FKBP prolyl isomerase 5)
- CCT3 (chaperonin containing TCP1 subunit 3)
- H3C1 (H3 clustered histone 1)
- CCT2 (chaperonin containing TCP1 subunit 2)
- CCT6A (chaperonin containing TCP1 subunit 6A)
- TCP1 (t-complex 1)
- HSPA4 (heat shock protein family A (Hsp70) member 4)
- HSP90AA1 (heat shock protein 90 alpha family class A member 1)
- HSPA8 (heat shock protein family A (Hsp70) member 8)
- CCT4 (chaperonin containing TCP1 subunit 4)
- H2AX (H2A.X variant histone)
- APP (amyloid beta precursor protein)
- CCT7 (chaperonin containing TCP1 subunit 7)
- CCT8 (chaperonin containing TCP1 subunit 8)
- CCT5 (chaperonin containing TCP1 subunit 5)
- MBP (myelin basic protein)

Kinase: TSSK6 (testis specific serine kinase 6)
